# poly(A) RNA polymerase activity

Organism: Sus scrofa
Source: Gene Ontology annotations
Aspect: molecular function
Evidence codes: IBA biological aspect of ancestor; IEA electronic annotation

Catalysis of the reaction: ATP + RNA(n) = diphosphate + RNA(n)-3'-adenine ribonucleotide. The primer may be an RNA or DNA fragment, or oligo(A) bearing a 3'-OH terminal group.

Genes annotated directly (2):
- MTPAP (mitochondrial poly(A) polymerase): enables, IBA; IEA
- TUT1 (terminal uridylyl transferase 1, U6 snRNA-specific): enables, IEA

Genes annotated directly: enables, IEA; IBA (9):
- TENT2 (terminal nucleotidyltransferase 2)
- TENT5C (terminal nucleotidyltransferase 5C)
- TENT4A (terminal nucleotidyltransferase 4A)
- TENT5A (terminal nucleotidyltransferase 5A)
- TENT4B (terminal nucleotidyltransferase 4B)
- PAPOLG (poly(A) polymerase gamma)
- PAPOLA (poly(A) polymerase alpha)
- TENT5B (terminal nucleotidyltransferase 5B)
- TENT5D (terminal nucleotidyltransferase 5D)

Identifier: GO:1990817
Synonyms: polynucleotide adenylyltransferase activity; RNA adenylating enzyme; RNA adenyltransferase activity; RNA adenylyltransferase activity
Parent terms: is a adenylyltransferase activity
